MEGF8
Homo sapiens, miEAA, NPInter mature

microRNAs (17):
hsa-miR-16-1-3p hsa-miR-423-5p hsa-miR-6766-3p hsa-miR-659-3p hsa-miR-412-3p hsa-miR-4782-3p hsa-miR-134-5p hsa-miR-4326 hsa-miR-615-3p hsa-miR-188-3p hsa-miR-608 hsa-miR-218-1-3p hsa-miR-219a-1-3p hsa-miR-193b-3p hsa-miR-587 hsa-miR-4287 hsa-miR-3184-3p
